# clear cell renal cell carcinoma

Organism: Xenopus tropicalis
Source: Alliance of Genome Resources disease annotations
Evidence codes: IEA electronic annotation

A renal cell carcinoma that has material basis in cells that appear very pale or clear when examined under microscope.

Associated genes (39):
- LOC101730710 (glutathione S-transferase P 1): implicated via orthology, IEA based on GSTP1 (Hsa)
- eng (endoglin): marker via orthology, IEA based on ENG (Hsa)
- igf1r (insulin like growth factor 1 receptor): implicated via orthology, IEA based on IGF1R (Hsa)
- gata2 (GATA binding protein 2): marker via orthology, IEA based on GATA2 (Hsa)
- egln3 (egl-9 family hypoxia-inducible factor 3): marker via orthology, IEA based on EGLN3 (Hsa)
- pak4 (p21 protein (Cdc42/Rac)-activated kinase 4): marker via orthology, IEA based on PAK4 (Hsa)
- atp5pb (ATP synthase peripheral stalk-membrane subunit b): marker via orthology, IEA based on ATP5PB (Hsa)
- pak6 (p21 protein (Cdc42/Rac)-activated kinase 6): implicated via orthology, IEA based on PAK6 (Hsa)
- cxcr2 (C-X-C motif chemokine receptor 2): marker via orthology, IEA based on CXCR1 (Hsa)
- bax (BCL2-associated X protein): marker via orthology, IEA based on BAX (Hsa)
- myc (MYC proto-oncogene, bHLH transcription factor): marker via orthology, IEA based on MYC (Hsa)
- srsf7 (serine/arginine-rich splicing factor 7): marker via orthology, IEA based on SRSF7 (Hsa)
- smarcb1 (SWI/SNF related BAF chromatin remodeling complex subunit B1): marker via orthology, IEA based on SMARCB1 (Hsa)
- gata1 (GATA binding protein 1): marker via orthology, IEA based on GATA1 (Hsa)
- ddr1 (discoidin domain receptor tyrosine kinase 1): marker via orthology, IEA based on DDR1 (Hsa)
- atp5po (ATP synthase peripheral stalk subunit OSCP): marker via orthology, IEA based on ATP5PO (Hsa)
- tp53 (tumor protein p53): marker via orthology, IEA based on TP53 (Hsa)
- fto (FTO alpha-ketoglutarate dependent dioxygenase): implicated via orthology, IEA based on FTO (Hsa) | marker via orthology, IEA based on FTO (Hsa)
- srsf6 (serine/arginine-rich splicing factor 6): marker via orthology, IEA based on SRSF6 (Hsa)
- mthfr (methylenetetrahydrofolate reductase (NAD(P)H)): implicated via orthology, IEA based on MTHFR (Hsa)
- ackr3 (atypical chemokine receptor 3): marker via orthology, IEA based on ACKR3 (Hsa)
- srsf4 (serine/arginine-rich splicing factor 4): marker via orthology, IEA based on SRSF4 (Hsa)
- map3k8 (mitogen-activated protein kinase kinase kinase 8): implicated via orthology, IEA based on MAP3K8 (Hsa) | marker via orthology, IEA based on MAP3K8 (Hsa)
- setd2 (SET domain containing 2): implicated via orthology, IEA based on SETD2 (Hsa)
- cxcr4 (C-X-C motif chemokine receptor 4): marker via orthology, IEA based on CXCR4 (Hsa)
- kat8 (K(lysine) acetyltransferase 8): marker via orthology, IEA based on KAT8 (Hsa)
- vhl (von Hippel-Lindau tumor suppressor): implicated via orthology, IEA based on vhl (Dre), vhl-1 (Cel)
- iscu (iron-sulfur cluster assembly enzyme): marker via orthology, IEA based on ISCU (Hsa)
- LOC100491547 (matrix metalloproteinase-18): marker via orthology, IEA based on MMP12 (Hsa)
- atp5mc2 (ATP synthase membrane subunit c locus 2): marker via orthology, IEA based on ATP5MC2 (Hsa)
- LOC100490385 (glutathione S-transferase P 1): implicated via orthology, IEA based on GSTP1 (Hsa)
- LOC100491214 (matrix metalloproteinase-18): marker via orthology, IEA based on MMP12 (Hsa)
- srsf2 (serine/arginine-rich splicing factor 2): marker via orthology, IEA based on SRSF2 (Hsa)
- cxcl12 (C-X-C motif chemokine ligand 12): marker via orthology, IEA based on CXCL12 (Hsa)
- pdgfb (platelet derived growth factor subunit B): marker via orthology, IEA based on PDGFB (Hsa)
- f2 (coagulation factor II, thrombin): marker via orthology, IEA based on F2 (Hsa)
- srsf5 (serine/arginine-rich splicing factor 5): marker via orthology, IEA based on SRSF5 (Hsa)
- srsf1 (serine/arginine-rich splicing factor 1): marker via orthology, IEA based on SRSF1 (Hsa)
- ep300 (E1A binding protein p300): marker via orthology, IEA based on EP300 (Hsa)

Identifier: DOID:4467
Synonyms: ccRCC; clear cell carcinoma of kidney; clear cell kidney carcinoma; clear cell RCC; conventional (Clear cell) renal cell carcinoma; conventional renal cell carcinoma
Parent terms: is a renal cell carcinoma
